microRNA set: glucose transmembrane transport (GO:1904659)
Species: Rattus norvegicus
Database: miEAA, GO Annotations indirect mature

microRNAs (3):
- rno-miR-133a-3p
- rno-miR-133b-3p
- rno-miR-34a-5p
